RPS15
Homo sapiens, Enrichr library BioPlex 2017

Set type: proteins that physically interact with the named protein or belong to its complex
Resource: http://bioplex.hms.harvard.edu/

Genes (19):
- BHLHA15 (basic helix-loop-helix family member a15)
- CASQ2 (calsequestrin 2)
- FGF8 (fibroblast growth factor 8)
- H1-1 (H1.1 linker histone, cluster member)
- H1-4 (H1.4 linker histone, cluster member)
- H1-6 (H1.6 linker histone, cluster member)
- H2AX (H2A.X variant histone)
- HNRNPA1 (heterogeneous nuclear ribonucleoprotein A1)
- MAK16 (MAK16 homolog)
- NOP53 (NOP53 ribosome biogenesis factor)
- PDGFB (platelet derived growth factor subunit B)
- PRR11 (proline rich 11)
- RPS2 (ribosomal protein S2)
- RRS1 (regulator of ribosome synthesis 1)
- SART3 (spliceosome associated factor 3, U4/U6 recycling protein)
- ZBTB48 (zinc finger and BTB domain containing 48)
- ZC3HAV1 (zinc finger CCCH-type containing, antiviral 1)
- ZNF169 (zinc finger protein 169)
- ZNF324B (zinc finger protein 324B)
